# N-terminal peptidyl-serine methylation (GO:0035570)

Organism: Homo sapiens
Source: miEAA, GO Annotations indirect mature

microRNAs (29):
hsa-miR-1224-3p, hsa-miR-1226-3p, hsa-miR-3622b-3p, hsa-miR-10a-5p, hsa-miR-3200-3p, hsa-miR-411-5p, hsa-miR-4433a-5p, hsa-miR-193b-5p, hsa-miR-3622a-3p, hsa-miR-4690-3p, hsa-miR-3064-5p, hsa-miR-6832-5p, hsa-miR-7856-5p, hsa-miR-1303, hsa-miR-6765-3p, hsa-miR-124-3p, hsa-miR-6504-5p, hsa-miR-3149, hsa-miR-483-5p, hsa-miR-562, hsa-miR-4437, hsa-miR-6872-3p, hsa-miR-661, hsa-miR-4662a-5p, hsa-miR-29a-5p,
hsa-miR-4674, hsa-miR-3116, hsa-miR-1915-5p, hsa-miR-5685
